# PI3Kα-IN-4

Organism: Homo sapiens
Source: Probes & Drugs

Targets (7):
- CYP2C19 (cytochrome P450 family 2 subfamily C member 19): biochemical pActivity 4.67
- CYP2C9 (cytochrome P450 family 2 subfamily C member 9): biochemical pActivity 5.21
- CYP3A4 (cytochrome P450 family 3 subfamily A member 4): biochemical pActivity 4.63
- KCNH2 (potassium voltage-gated channel subfamily H member 2): biochemical pActivity 4.56
- PIK3CA (phosphatidylinositol-4,5-bisphosphate 3-kinase catalytic subunit alpha): biochemical pActivity 8.74; cellular pActivity 7.92
- PIK3CB (phosphatidylinositol-4,5-bisphosphate 3-kinase catalytic subunit beta): cellular pActivity 5.86
- PIK3CD (phosphatidylinositol-4,5-bisphosphate 3-kinase catalytic subunit delta): cellular pActivity 6.74
